# GOMF_CYTOSKELETAL_ADAPTOR_ACTIVITY

Organism: Homo sapiens
Source: MSigDB 2026.2.Hs, GO molecular function

cytoskeletal adaptor activity

Members (35):
ABI2, ACTR1A, ACTR1B, ADD1, ADD2, ANK1, ANK2, ANK3, BAIAP2, BICD1, BICD2, BIN3, CEP57, CEP57L1, DCTN2, EPB41L3, GAS2L1, GAS2L2, HIP1, HIP1R, IFFO1, INSC, JUP, MAP1A, MARK4,
MICALL1, NCK1, NCK2, OBSL1, PALM, SDCBP, SORBS2, SPTBN4, SYN1, WIPF1

Exact source: GO:0008093
